# endemic goiter

Organism: Homo sapiens
Source: Harmonizome dataset DISEASES Text-mining Gene-Disease Association Evidence Scores
Set type: disease
Association: gene-disease associations from automated text-mining of biomedical literature
Measurement: association by text-mining

Genes (34):
TG, TRH, TPO, SERPINA7, PAAF1, TSHB, CALCA, ACOX1, TSHR, RAB3D, SPTAN1, LNPEP, NLRP12, GMPS, SIX4, PTH, ASPH, DYNLT1, MGAM, RXRA, ANKRD11, CFD, PRL, SERPINA6, LPO,
MMP11, UROD, F8, SLC26A4, HBA2, NR3C1, OAT, LAMA2, SHBG
